GO term: monoatomic ion transmembrane transport
Species: Sus scrofa
Database: Gene Ontology annotations
Description: A process in which a monoatomic ion is transported across a membrane. Monatomic ions (also called simple ions) are ions consisting of exactly one atom.
Identifier: GO:0034220
Synonyms: ion membrane transport; transmembrane ion transport
Parent terms: is a monoatomic ion transport; is a transmembrane transport
Child terms with annotated genes: establishment or maintenance of transmembrane electrochemical gradient (6); monoatomic cation transmembrane transport (577); monoatomic anion transmembrane transport (109)
Aspect: biological process
Further genes annotated only to more specific terms: 597
Evidence codes: IBA biological aspect of ancestor; IEA electronic annotation

Genes annotated directly: involved in, IEA; IBA (21):
CHRNA7, CHRNA5, CHRNB3, CHRNA9, A0A287A3M1, CHRNA1, CHRND, CHRNB2, LOC100156142, CHRNA4, HTR3A, CHRNA10, HTR3B, HTR3C, CHRNA6, CHRNB1, LOC100512810, CHRNA2, CHRNA3, ZACN, CHRNG

Genes annotated directly: involved in, IEA (94):
GABRA5, GABRA2, GABRD, KCNA5, SFXN1, ATP13A5, GABRA1, F1STT1, TMC8, ASIC3, KCNQ2, GRIN3A, GLRA2, GLRA3, CATSPER4, GRIA2, KCND3, GRIA4, GRIA3, SCNN1D, GJC1, TMC4, GRIK4, LOC100525376, GABRP,
GRIK2, TMC5, GABRA3, GABRE, SFXN4, GRID1, SLC5A5, GABRG2, GRIN3B, LOC100625564, GABRA4, TMC6, GABRB2, GLRB, GABRR3, ASIC1, ATP6V1F, CNGA1, GABRR1, KCNH6, ATP13A4, KCNA2, KCNMA1, GRIK3, GABRB1,
GRIK1, GJA1, TMC3, GABRA6, GLRA1, TMC2, TMC1, KCNS3, TMEM120A, TMEM37, GABRQ, ANXA6, CALHM1, TMC7, GABRR2, GABRB3, CFTR, KCNK3, TMEM63B, PIEZO2, A0A5G2RJA9, ASIC2, GABRG1, GRIK5, P2RX4,
LASP1, TRPV1, SFXN2, CALHM5, GRIA1, PIEZO1, GRID2, TMEM266, CLCA2, CATSPER3, CALHM3, TMEM63A, SFXN3, GABRG3, SFXN5, CATSPER2, SCN1A, CATSPER1, LOC100620627
